Organism: Homo sapiens
Source: Enrichr library Elsevier Pathway Collection
Set type: genes taking part in a curated pathway
Resource: http://www.transgene.ru/disease-pathways/

Genes (96):
- CCR2 (C-C motif chemokine receptor 2)
- TNFSF13B (TNF superfamily member 13b)
- CD40 (CD40 molecule)
- FCGR3A (Fc gamma receptor IIIa)
- IFNB1 (interferon beta 1)
- EPO (erythropoietin)
- TP53 (tumor protein p53)
- CD40LG (CD40 ligand)
- CCR5 (C-C motif chemokine receptor 5)
- MMP12 (matrix metallopeptidase 12)
- TNFRSF1B (TNF receptor superfamily member 1B)
- PLA2G2A (phospholipase A2 group IIA)
- CCR1 (C-C motif chemokine receptor 1)
- FASLG (Fas ligand)
- CTSB (cathepsin B)
- TNFSF10 (TNF superfamily member 10)
- LEP (leptin)
- IL33 (interleukin 33)
- IL2 (interleukin 2)
- POMC (proopiomelanocortin)
- SPP1 (secreted phosphoprotein 1)
- VIM (vimentin)
- TLR3 (toll like receptor 3)
- CX3CL1 (C-X3-C motif chemokine ligand 1)
- IL15 (interleukin 15)
- CCL2 (C-C motif chemokine ligand 2)
- HLA-DRB1 (major histocompatibility complex, class II, DR beta 1)
- CD8A (CD8 subunit alpha)
- VEGFA (vascular endothelial growth factor A)
- CD4 (CD4 molecule)
- MMP1 (matrix metallopeptidase 1)
- BSG (basigin (Ok blood group))
- F2 (coagulation factor II, thrombin)
- TNFSF14 (TNF superfamily member 14)
- CXCL12 (C-X-C motif chemokine ligand 12)
- PRL (prolactin)
- ALB (albumin)
- CXCR3 (C-X-C motif chemokine receptor 3)
- NOS2 (nitric oxide synthase 2)
- AKT1 (AKT serine/threonine kinase 1)
- IL1A (interleukin 1 alpha)
- PTGS2 (prostaglandin-endoperoxide synthase 2)
- ICAM1 (intercellular adhesion molecule 1)
- IL6 (interleukin 6)
- IL21 (interleukin 21)
- IL18 (interleukin 18)
- TLR4 (toll like receptor 4)
- CXCL8 (C-X-C motif chemokine ligand 8)
- ADAM17 (ADAM metallopeptidase domain 17)
- IL27 (interleukin 27)
- MMP13 (matrix metallopeptidase 13)
- CXCR4 (C-X-C motif chemokine receptor 4)
- IL17A (interleukin 17A)
- IFNG (interferon gamma)
- TNFSF12 (TNF superfamily member 12)
- MMP2 (matrix metallopeptidase 2)
- IL10 (interleukin 10)
- FGF2 (fibroblast growth factor 2)
- PADI3 (peptidyl arginine deiminase 3)
- TNFSF11 (TNF superfamily member 11)
- HMGB1 (high mobility group box 1)
- ADIPOQ (adiponectin, C1Q and collagen domain containing)
- F2RL1 (F2R like trypsin receptor 1)
- IL4 (interleukin 4)
- HAVCR2 (hepatitis A virus cellular receptor 2)
- TNFRSF9 (TNF receptor superfamily member 9)
- TNF (tumor necrosis factor)
- COL2A1 (collagen type II alpha 1 chain)
- CXCL10 (C-X-C motif chemokine ligand 10)
- NAMPT (nicotinamide phosphoribosyltransferase)
- CSF2 (colony stimulating factor 2)
- STAT4 (signal transducer and activator of transcription 4)
- PPARG (peroxisome proliferator activated receptor gamma)
- IL1RN (interleukin 1 receptor antagonist)
- CCL5 (C-C motif chemokine ligand 5)
- TGFB1 (transforming growth factor beta 1)
- RETN (resistin)
- MIF (macrophage migration inhibitory factor)
- IL1B (interleukin 1 beta)
- MIR146A (microRNA 146a)
- MMP9 (matrix metallopeptidase 9)
- MMP3 (matrix metallopeptidase 3)
- IL6R (interleukin 6 receptor)
- TLR2 (toll like receptor 2)
- MAPK14 (mitogen-activated protein kinase 14)
- MIR155 (microRNA 155)
- FAS (Fas cell surface death receptor)
- ADM (adrenomedullin)
- IL32 (interleukin 32)
- PTPN22 (protein tyrosine phosphatase non-receptor type 22)
- CTLA4 (cytotoxic T-lymphocyte associated protein 4)
- TNFRSF11B (TNF receptor superfamily member 11b)
- HLA-DQA1 (major histocompatibility complex, class II, DQ alpha 1)
- PTGER4 (prostaglandin E receptor 4)
- MAPK8 (mitogen-activated protein kinase 8)
- PADI4 (peptidyl arginine deiminase 4)

Gene set: Proteins Involved in Rheumatoid Arthritis
